Organism: Xenopus tropicalis
Source: Alliance of Genome Resources disease annotations
Evidence codes: IEA electronic annotation

Associated genes (1):
- donson (downstream neighbor of SON): implicated via orthology, IEA based on DONSON (Hsa)

Disease: microcephaly, short stature, and limb abnormalities
An osteochondrodysplasia that is characterized by intrauterine growth retardation, microcephaly, variable short stature, and limb abnormalities mainly affecting the upper limb and radial ray and that has material basis in homozygous or compound heterozygous mutation in the DONSON gene on chromosome 21q22. Biallelic mutation in the DONSON gene can also cause microcephaly-micromelia syndrome, a more severe disorder that usually results in intrauterine or perinatal death.
Identifier: DOID:0081431
Synonyms: DONSON-related microcephaly-short stature-limb abnormalities spectrum; MISSLA
Parent terms: is a autosomal recessive disease; is a osteochondrodysplasia; is a Musculoskeletal Abnormalities
